GO term: inositol-2,4,5,6-tetrakisphosphate 5-phosphatase activity
Species: Candida parapsilosis CDC317
Database: Gene Ontology annotations
Description: Catalysis of the reaction: 1D-myo-inositol 2,4,5,6-tetrakisphosphate + H2O = 1D-myo-inositol 2,4,6-trisphosphate + phosphate.
Identifier: GO:1990650
Parent terms: is a inositol tetrakisphosphate phosphatase activity
Aspect: molecular function
Evidence codes: IEA electronic annotation

Genes annotated directly (1):
- CPAR2_703270 (phosphatidylinositol-3-/phosphoinositide 5-phosphatase): enables, IEA
